Organism: Homo sapiens
Source: Enrichr library PFOCR Pathways 2023
Set type: genes read from a pathway figure of a published paper
Resource: https://pfocr.wikipathways.org/

Genes (11):
ATG12 ATG3 ATG4D ATG7 HMGB1 MTOR PTBP1 STAT3 STMN1 STX17 TIA1

Set: PMC6200703 F2
Study: PMC6200703
